Organism: Homo sapiens
Source: Enrichr library Epigenomics Roadmap HM ChIP-seq
Set type: genes marked by a histone modification in a cell type, from ChIP-seq
Resource: http://www.roadmapepigenomics.org/

Genes (1459):
A4GALT, A4GNT, AADAT, ABCA1, ABCB4, ABCB7, ABCC8, ABCG2, ABCG4, ABHD12B, ABO, ABR, ACE2, ACMSD, ACOT12, ACOT9, ACOXL, ACR, ACSM4, ACSS3, ACVRL1, ADAM12, ADAM19, ADAM21, ADAM32,
ADAMTS1, ADAMTS14, ADAMTS15, ADAMTS16, ADAMTS20, ADAMTS3, ADAMTSL1, ADAMTSL4, ADAP2, ADCY1, ADCY6, ADCY8, ADORA2B, ADRB1, AFAP1L2, AGBL4, AGTR1, AHNAK, AHNAK2, AHSG, AIF1L, AIFM2, AIFM3, AIRE, AK1,
AKR1E2, AKR7A2, AKR7A3, AKR7L, ALAS2, ALCAM, ALDH1L2, ALG13, AMPH, ANKLE1, ANKRD34C, ANKRD45, ANKRD53, ANKUB1, ANO3, ANO4, ANO5, ANPEP, ANXA3, ANXA4, ANXA5, AP1M2, AP3B2, APBB2, APLN,
APLNR, APOB, APOE, APOO, ARHGAP24, ARHGAP6, ARHGEF12, ARHGEF15, ARHGEF17, ARHGEF19, ARK2C, ARMCX1, ARMCX2, ARMCX4, ARSJ, AS3MT, ASAH2, ASB10, ASCL4, ASPDH, ASPG, ASXL3, ATP12A, ATP1A2, ATP1B2,
ATP9A, AVPR2, AXL, AZGP1, B3GNT5, BAALC, BACE1, BAIAP3, BCAM, BCAR3, BCL2L2, BDNF, BEAN1, BEND4, BEND6, BEST2, BEX1, BEX2, BHMT2, BICC1, BIVM, BMPR1B, BOLL, BPIFA1, BSN,
BSND, BSPRY, BTBD16, BTC, BTG4, BTN1A1, C1QL1, C1QL3, C1QTNF2, C1QTNF4, C1S, C2CD4A, C8B, CA12, CA13, CA14, CA3, CA7, CACNB2, CACNB4, CADM2, CADPS, CADPS2, CALCR, CALD1,
CAMK2A, CAP2, CAPS2, CARD9, CASQ1, CASR, CBLN4, CCDC149, CCDC160, CCDC169, CCDC169-SOHLH2, CCDC60, CCDC68, CCDC74A, CCDC74B, CCDC8, CCDC80, CCDC81, CCDC85A, CCK, CCL11, CCL13, CCL15, CCL2, CCL23,
CCL24, CCL8, CD1D, CD24, CD276, CD300LF, CD302, CD33, CD34, CD40, CD70, CDA, CDC42EP2, CDC50B, CDCP1, CDH6, CDH7, CDKL5, CDKN1A, CDO1, CDX4, CEBPD, CEND1, CER1, CERKL,
CERS3, CES5A, CFAP144, CFAP144P1, CFTR, CGA, CGNL1, CH25H, CHD5, CHGA, CHL1, CHMP4C, CHRDL2, CHRM4, CHRNA3, CHRNB2, CHRNG, CHST13, CHST3, CHST4, CHST5, CHST6, CHST8, CHST9, CHSY3,
CIITA, CIMAP1D, CKB, CLDN11, CLDN25, CLDN6, CLDN9, CLEC2L, CLIC6, CLRN2, CLVS1, CMBL, CMKLR1, CMTM2, CNFN, CNGA2, CNKSR3, CNRIP1, CNTN2, CNTN4, CNTN5, CNTNAP2, CNTNAP4, CNTNAP5, COBLL1,
COCH, COL11A1, COL16A1, COL1A2, COL22A1, COL24A1, COL4A5, COL6A5, COL7A1, COL8A1, COL9A1, COL9A3, COLEC11, COLEC12, COX6B2, CPE, CPLX1, CPLX3, CPLX4, CPNE4, CPNE7, CPNE8, CPT1A, CR1, CR1L,
CRABP1, CRB3, CRCT1, CREB3L1, CRHR2, CRIP3, CRNKL1, CRTAC1, CRYGD, CSDC2, CSF1, CSPG4, CSPG5, CST6, CTAGE1, CTAGE15, CTAGE4, CTAGE6, CTAGE8, CTAGE9, CTNNA3, CTNND2, CTSZ, CXCL1, CXCL14,
CXCL16, CXCL2, CXCL3, CXCL5, CXCL6, CYB561, CYB5R2, CYBRD1, CYP11B1, CYP11B2, CYP1A1, CYP26B1, CYP2F1, CYP2F2P, CYP39A1, CYP4A11, CYP4A22, CYP4F22, CYP7B1, DAB2, DACH2, DCLK1, DDAH1, DDIT4L, DDR2,
DEFB126, DENND5B, DGKG, DIAPH2, DIP2C, DIRAS1, DIRAS2, DKKL1, DLEU7, DLG3, DLGAP1, DMGDH, DMPK, DMRT1, DMRT2, DMRTA1, DNAH2, DNAH9, DNASE1L2, DOC2B, DOCK5, DOCK6, DOK6, DOK7, DPP6,
DPPA4, DPYS, DPYSL2, DPYSL3, DRC11, DRD1, DRD3, DSC2, DSC3, DSG2, DTNA, DUSP4, DYNC1I1, DYSF, DZIP1L, ECT2L, EDA, EDNRA, EFEMP1, EFNB3, EGFEM1P, EGFLAM, EGR2, ELN, EMID1,
EMILIN2, EMX2, ENOX1, EPB41L3, EPCAM, EPHA5, EPHA6, EPHA7, EPHB1, EPHX3, EPN3, ERAS, EREG, ESRP1, ESRRG, ESYT3, ETV1, ETV5, EVC, EXOC3L2, EYA1, F2R, F2RL1, F2RL3, FA2H,
FAAH, FABP7, FAIM2, FAM110B, FAM110C, FAM131B, FAM135B, FAM13C, FAM171B, FAM184B, FAM199X, FAM24A, FAM24B, FAM3B, FAM43A, FAM47E, FAM47E-STBD1, FAM81A, FAT4, FBLN1, FBLN5, FBN1, FBP2, FBXL7, FCN1,
FCN2, FCRL1, FCRL2, FERMT2, FES, FEZF2, FGA, FGF10, FGF12, FGF20, FGF5, FGG, FHL5, FIBCD1, FIGN, FLNC, FLT3, FMN1, FMN2, FN1, FN3K, FOLH1, FOLH1B, FOXA1, FOXO4,
FREM2, FRK, FRMD3, FRMD4A, FRMD6, FRZB, FSCN1, FSIP2, FSTL3, FUT2, FUT2BP, FUT7, FUT9, FXYD3, FXYD6, FXYD6P3, FZD1, FZD4, G0S2, GABBR2, GABRA2, GABRA3, GABRA4, GABRB1, GABRD,
GABRE, GABRG2, GABRG3, GADL1, GALNT13, GALNT14, GALNT3, GALNT9, GALNTL6, GARNL3, GAS7, GATA1, GCG, GCKR, GDAP1L1, GDF10, GDF6, GDPD2, GFI1B, GFRA3, GHR, GIP, GIPC2, GJA10, GJA4,
GJA8, GJB3, GJC1, GJD2, GLRA1, GLRA2, GLRA3, GLRB, GLT8D2, GMPR, GNA14, GNAS, GNB4, GNG11, GNG12, GNMT, GOLM1, GPC4, GPC5, GPC6, GPR12, GPR139, GPR149, GPR158, GPR173,
GPR25, GPR26, GPR37, GPR39, GPR6, GPRC5A, GPRC5C, GPT2, GPX3, GPX6, GRB14, GREB1, GREM2, GRIA1, GRID2, GRIK1, GRIN2D, GRIN3A, GRIN3B, GRIP2, GRM3, GRM6, GRM7, GTF2A1L, GUCY1A2,
GULP1, GXYLT2, HAMP, HAO2, HAP1, HAPLN1, HAS3, HAUS7, HCN1, HCRTR1, HCRTR2, HES3, HEY2, HFM1, HMCN1, HMGCLL1, HMGCS2, HORMAD2, HOTAIRM1, HOXB8, HR, HS3ST1, HS3ST2, HS6ST2, HS6ST3,
HSD17B14, HSPA2, HSPB3, HSPB6, HTR1A, HTR1D, HTR2A, HTRA3, HTRA4, HUNK, ICA1, ID1, IGFBP4, IGFBP6, IL12A, IL12RB2, IL13RA1, IL15, IL17C, IL17RD, IL33, IL6, INA, INMT, INPP4B,
IQSEC1, IRAK3, ITGA8, ITGB5, ITGB8, JAG1, JPH1, KANK4, KATNAL2, KCNA1, KCNA5, KCNA6, KCNB1, KCNB2, KCND2, KCNE3, KCNF1, KCNH7, KCNH8, KCNIP4, KCNJ12, KCNJ18, KCNJ8, KCNK1, KCNK12,
KCNK15, KCNMB2, KCNN2, KCNQ4, KCNT1, KCNT2, KCNV1, KCTD14, KCTD15, KDR, KHDRBS2, KIAA1614, KIF17, KIF19, KIF21A, KIFC3, KIRREL2, KISS1R, KL, KLF8, KLHDC7A, KLHDC8A, KLHL1, KLHL13, KLHL14,
KLHL35, KLK1, KLK13, KLK4, KLK8, KLK9, KRT25, KRT33A, KRT36, KRT6A, KRT6B, KRT6C, KRT74, KRT84, KRTAP1-1, KRTAP1-3, KRTAP1-4, KRTAP1-5, KRTAP10-1, KRTAP10-10, KRTAP10-11, KRTAP10-12, KRTAP10-2, KRTAP10-3, KRTAP10-4,
KRTAP10-5, KRTAP10-6, KRTAP10-8, KRTAP10-9, KRTAP11-1, KRTAP19-1, KRTAP3-3, KRTAP4-11, KRTAP5-10, KRTAP5-2, KRTAP5-7, KRTAP9-2, KRTAP9-3, KRTAP9-4, KRTAP9-6, KRTAP9-7, KRTAP9-8, KRTAP9-9, KRTDAP, KY, L3MBTL4, LAMA1, LAMA4, LAMA5, LAMC1,
LAMC2, LAMP3, LATS2, LCE1B, LCE1C, LCE1E, LCE6A, LDHAL6A, LDHAL6B, LDLRAD1, LGALS3, LGI3, LGR4, LGR6, LHCGR, LHFPL4, LIF, LILRA1, LILRA2, LILRA3, LILRA4, LILRA6, LILRB1, LILRB2, LILRB5,
LIMA1, LIN7A, LINGO3, LIPG, LMO3, LMOD1, LMTK1, LNX1, LOXL2, LPCAT2, LPO, LRFN5, LRIT2, LRP1, LRP1B, LRRC25, LRRC32, LRRC36, LRRC4C, LRRC8E, LRRIQ1, LRRK2, LSR, LTBP2, LTBR,
LTF, LUZP2, LY6H, MACF1, MACROD2, MAD2L2, MADCAM1, MAGEL2, MAGI2, MAOB, MAP3K15, MAP6, MAP7D2, MAPK4, MAPK8IP1, MARCKS, MARCO, MATN2, MBD3L1, MCAM, MCC, MCHR1, MCOLN2, MDGA2, ME1,
MEG3, MEGF11, MEOX2, MEP1B, MESP2, METTL21C, MFAP2, MFSD2B, MGLL, MIA2, MIAT, MICAL3, MIR137, MIR182, MIR190B, MIR193A, MIR205, MIR205HG, MIR22, MIR34B, MIR34C, MIR424, MIR483, MIR503, MIR598,
MIR9-1, MIR9-2HG, MIRLET7A3, MITF, MKX, MLC1, MME, MMP13, MMP16, MMP17, MMP21, MMP24, MNS1, MOCOS, MOGAT1, MPO, MPST, MRGPRX2, MRGPRX3, MSC, MSRB3, MSX1, MT1X, MT2A, MTMR7,
MTNR1A, MTNR1B, MUC13, MYH11, MYL2, MYLK, MYO10, MYOC, MYOCD, MYOF, MYRIP, MYT1, NAALAD2, NACAD, NALCN, NAP1L3, NAT1, NAT2, NAT8, NCAM1, NCAN, NECAB1, NEFH, NEK5, NES,
NETO1, NETO2, NEURL1B, NEUROD1, NEUROD6, NEXN, NFAM1, NFATC4, NFE2, NHSL2, NID2, NKAIN1, NKAIN2, NKAIN3, NKRF, NKX1-2, NLGN1, NLRP12, NLRP14, NMBR, NMU, NMUR1, NNMT, NODAL, NOL3,
NOL4, NOS1, NOTUM, NOVA1, NOVA2, NPB, NPFFR1, NPFFR2, NPM2, NPNT, NPPC, NPS, NPTX2, NPW, NPY, NPY2R, NPY5R, NR0B1, NR1I3, NR2F1, NRCAM, NRG1, NRG3, NRP1, NSFL1C,
NSUN7, NTM, NTRK3, NTSR1, NUDT10, NUDT11, NUP62CL, NXPH3, NXT2, OBSL1, OCA2, OGDHL, OLFM3, OPCML, OPHN1, OPRD1, OPRK1, OR10H1, OR10H2, OR10H5, OR1D2, OR1D4, OR1D5, OR1E1, OR1E3,
OR1J1, OR1N1, OR1S1, OR1S2, OR2C1, OR4B1, OR52B2, OR52H1, OR56B1, OR6C1, OR6C70, OR6C74, OR7G3, OR8B4, OR9K2, OSBPL6, OTOP1, OTOR, P2RX6, P2RY2, P2RY6, P4HA2, P4HA3, PABPC5, PADI6,
PAH, PAM, PAPOLB, PAX1, PBX1, PCDH10, PCDH17, PCDH19, PCDH20, PCDH7, PCDHA13, PCDHAC1, PCDHAC2, PCDHB14, PCDHB16, PCDHB4, PCLO, PDE3A, PDE4DIP, PDE5A, PDGFC, PDGFD, PDGFRA, PDLIM1, PDLIM4,
PDPN, PDYN, PDZRN3, PENK, PER3, PFKFB1, PFN3, PGBD1, PGBD2, PGF, PGLYRP1, PGLYRP4, PGM5, PGR, PHF21B, PHLDA2, PHOX2B, PHYHIPL, PID1, PIEZO2, PIK3AP1, PITPNM3, PKHD1L1, PKP2, PLA2G3,
PLA2G7, PLA2R1, PLAC1, PLAC9, PLCB4, PLCD4, PLCE1, PLCXD1, PLCXD3, PLEK2, PLEKHG3, PLIN5, PLOD2, PLP1, PLSCR4, PLVAP, PLXDC2, PLXNB2, PMEPA1, PMP22, PNCK, PNMA2, PODN, PODXL, POMC,
PON3, POPDC1, POU3F3, PPARG, PPARGC1A, PPFIA2, PPP1R14A, PPP1R1A, PPP1R3C, PPP1R3G, PPP1R42, PRDM12, PRDM14, PRDM5, PRDM7, PRDM9, PRIMA1, PRKCG, PRKD1, PRMT8, PROK1, PROK2, PRR16, PRR18, PRSS1,
PRSS2, PRSS3, PRSS35, PRSS3P2, PRTG, PRUNE2, PSD2, PSEN2, PTCHD3, PTGDR, PTGER2, PTGER3, PTGFR, PTGS2, PTMS, PTN, PTPN13, PTPN14, PTPN3, PTPRE, PTPRF, PTPRN, PTPRR, PTPRS, PTPRZ1,
PTX3, PXDC1, R3HDML, RAB3C, RAB42, RAB6B, RAB9B, RAD51AP2, RAI2, RAMP1, RAP2C, RARB, RARRES1, RARRES2, RASAL2, RASD1, RASEF, RASIP1, RBM10, RBM11, RBM46, RBP1, RENBP, RERG, RET,
RETN, RFX4, RFX6, RGL3, RGN, RGS4, RGS6, RGS7, RHBDF1, RHBDL1, RHBDL3, RHOBTB1, RHOJ, RIC3, RIMS1, RIN1, RNASE12, RND3, RNF150, RNF180, RNF186, RNF222, ROBO2, ROR1, ROR2,
RPE65, RPS6KA2, RUSC2, RYR1, S100A7, S100A7A, S100A7P3, S1PR3, SAA1, SAA2, SAA4, SACK1B, SACK1C, SACS, SALL4, SAMD12, SAMD14, SAMD5, SASH1, SATB2, SCGB1C1, SCGB1C2, SCGB3A2, SCIN, SCML2,
SCN10A, SCN4B, SCUBE2, SDC1, SEC31B, SEMA3B, SEMA3C, SEMA3E, SEMA3F, SEMA6A, SEMA6D, SEMG1, SEMG2, SERPINB5, SERTAD4, SERTM1, SEZ6L, SFRP2, SFRP4, SFRP5, SGCD, SGCZ, SGK2, SGMS2, SH2D1B,
SH3BGRL2, SH3RF1, SHANK1, SHC2, SHISA8, SHROOM4, SIGLEC1, SIGLEC24P, SIGLEC6, SIGLECL1, SLC12A8, SLC13A4, SLC16A11, SLC16A12, SLC16A14, SLC16A8, SLC17A1, SLC18A2, SLC1A1, SLC22A16, SLC22A8, SLC24A4, SLC25A21, SLC25A27, SLC26A8,
SLC27A2, SLC27A6, SLC2A14, SLC2A3, SLC30A10, SLC30A3, SLC34A2, SLC35F1, SLC36A2, SLC37A2, SLC38A11, SLC38A3, SLC38A8, SLC46A2, SLC4A4, SLC5A4, SLC5A5, SLC5A7, SLC5A8, SLC6A14, SLC6A15, SLC6A17, SLC6A4, SLC9A2, SLCO2A1,
SLCO2B1, SLCO5A1, SLIT2, SMAD6, SMPX, SNAI2, SNX22, SNX7, SOHLH2, SORCS1, SORT1, SOWAHB, SOWAHD, SOX13, SOX3, SOX5, SP7, SPAG1, SPAG17, SPATA3, SPHKAP, SPI1, SPINT1, SPINT4, SPIRE2,
SPON1, SPRR1A, SPRR1B, SPRR2A, SPRR2B, SPRR2D, SPRR2E, SPRR2F, SPRR2G, SPSB4, SPTBN1, SPTSSB, SRD5A2, SRGAP1, SRL, SRPK3, SSTR1, SSTR2, ST3GAL6, ST6GALNAC2, STAC, STARD8, STC1, STEAP2, STEAP3,
STK32A, STK32B, STK33, STOML3, STX1B, STXBP5L, SULF2, SULT2A1, SULT4A1, SUN3, SUSD5, SVEP1, SVOP, SYBU, SYCP2, SYDE1, SYK, SYNC, SYNDIG1, SYNGR1, SYNPO2, SYT1, SYT10, SYT14, SYT16,
SYT4, SYT8, SYTL5, TAAR6, TAB3, TAC1, TACC1, TACR3, TBC1D8B, TBC1D9, TBK1, TBX4, TCEAL3, TCEAL5, TCL1B, TEAD4, TEF, TEKT2, TEKTL1, TET1, TF, TFAP2A, TFAP2E, TFCP2L1, TFPI2,
TGFB1I1, TGFB2, TGFBI, THBD, THBS4, THRB, THSD1, THSD7A, TIMM8A, TLL1, TM6SF2, TMC4, TMCC3, TMED11P, TMEFF2, TMEM121, TMEM132C, TMEM132D, TMEM150C, TMEM151A, TMEM17, TMEM176A, TMEM176B, TMEM179, TMEM196,
TMEM235, TMEM26, TMEM37, TMEM45A, TMEM47, TMEM51, TMEM62, TMEM74, TMPRSS2, TMSB15A, TNFRSF11A, TNFRSF13C, TNFRSF18, TNMD, TNNC2, TNR, TNRC18, TNS3, TOX3, TPD52L1, TPM3, TRIM71, TRPA1, TRPC4, TRPC6,
TRPC7, TRPM3, TRPM6, TRPV4, TSLP, TTC12, TTC28, TTC34, TTC39A, TTLL7, TTPA, TUBA8, TUBB6, TUSC1, TWIST2, TXLNG, TYMS, UACA, UBQLN2, UCP1, UGGT2, UGT1A10, UGT1A7, UGT1A8, UGT1A9,
UGT3A1, UGT3A2, UNC13A, UNC5D, UNC80, UPB1, UPK3A, USP43, VASH2, VGLL3, VNN1, VSIG10, VSIG4, VSTM5, VWA2, VWA3B, VWC2L, VWDE, WDR44, WDR72, WDR86, WFDC12, WIPF3, WNK2, WNT2,
WSCD2, XK, ZBTB16, ZBTB47, ZBTB8A, ZFP37, ZFP92, ZFPM2, ZFR2, ZMAT4, ZMYND15, ZNF121, ZNF324, ZNF324B, ZNF334, ZNF365, ZNF366, ZNF385B, ZNF454, ZNF483, ZNF486, ZNF503, ZNF506, ZNF608, ZNF667,
ZNF670, ZNF679, ZNF722, ZNF735, ZNF804A, ZNF804B, ZNF878, ZSCAN18, ZSWIM2

Gene set: H3K27me3 CD3 Primary Cells
